Curated Gene Ontology annotations of one organism
Evidence codes: EXP inferred from experiment; IDA direct assay; IPI physical interaction; ISS sequence or structural similarity

chondroitin hydrolase activity (molecular function, GO:0052757)
- gbs1889 (Unsaturated chondroitin disaccharide hydrolase): enables, IDA PMID:19416976

glycerol kinase activity (molecular function, GO:0004370)
- glpK (Glycerol kinase): enables, ISS

guanine phosphoribosyltransferase activity (molecular function, GO:0052657)
- hpt (Hypoxanthine-guanine phosphoribosyltransferase): enables, ISS

hyaluronate lyase activity (molecular function, GO:0030340)
- hylB (Hyaluronate lyase): enables, EXP PMID:7982914

hypoxanthine phosphoribosyltransferase activity (molecular function, GO:0004422)
- hpt: enables, ISS

keratin filament binding (molecular function, GO:1990254)
- gbs1529 (Gram-positive cocci surface proteins LPxTG domain-containing protein): enables, IPI with UniProtKB:P19013 PMID:17709412

superoxide dismutase activity (molecular function, GO:0004784)
- sodA (Superoxide dismutase [Mn/Fe]): enables, ISS

cell surface (cellular component, GO:0009986)
- gbs1529: located in, IDA PMID:17709412

plasma membrane (cellular component, GO:0005886)
- strA (Sortase A): located in, ISS

glycerol metabolic process (biological process, GO:0006071)
- glpK: involved in, ISS

polysaccharide catabolic process (biological process, GO:0000272)
- gbs1889: involved in, IDA PMID:19416976

symbiont entry into host (biological process, GO:0044409)
- gbs1529: involved in, IDA in interaction with taxon 9606 PMID:17709412

Organism: Streptococcus agalactiae NEM316
